MGI Mammalian Phenotype 2017
Organism: Mus musculus
Source: Enrichr
Each entry lists genes associated with a phenotype.

## MP:0005468 abnormal thyroid hormone level
Genes: Ctsb, Ncoa1, Thrb, Dio1, Dio3, Tshr

## MP:0005472 abnormal triiodothyronine level
Genes: Slc16a2, Gpd2, Crym

## MP:0005473 decreased triiodothyronine level
Genes: Trhr, Smpd3, Ghr, Slco1c1, Slc16a2

## MP:0005474 increased triiodothyronine level
Genes: Slc16a2, Ncoa1, Thra, Dio1, Dio3

## MP:0005481 increased chronic myelocytic leukemia incidence
Genes: Rigi, Chordc1, Alox15, Irf8, Tet2, Sipa1

## MP:0005488 bronchial epithelial hyperplasia
Genes: Errfi1, Nkx2-9, Thbs1, Gpr4

## MP:0005493 stomach epithelial hyperplasia
Genes: Shh, Smad4, A4gnt, Thbs1, Atp2a2, Ca9, Nfkb2

## MP:0005502 abnormal renal/urinary system physiology
Genes: Arhgdia, Wnk4, Man2a1, Mep1a, Agt

## MP:0005504 abnormal ligament morphology
Genes: Enpp1, Gdf6, Thbs2, Bmal1, Hoxc10

## MP:0005507 tail dragging
Genes: Cast, Ndufs4, Thbs2

## MP:0005522 increased circulating atrial natriuretic factor
Genes: Vdr, Npr1, Slc12a1, Slc4a5

## MP:0005525 increased renal plasma flow rate
Genes: Ptger3, Cybb, Agt

## MP:0005526 decreased renal plasma flow rate
Genes: Mas1, Rgs4, Agtr2, Cybb

## MP:0005527 increased renal glomerular filtration rate
Genes: Mas1, Parp1, Cybb, INS, Slc4a5

## MP:0005531 increased renal vascular resistance
Genes: Mas1, Agtr2, Cyp4a14

## MP:0005535 abnormal body temperature
Genes: THUMPD3-AS1, Kit, Htr2c, Pla2g3, Lepr, Ripk1

## MP:0005546 choroidal neovascularization
Genes: Ccr2, Ap1g1, CCL13, THUMPD3-AS1, Cd59a, Vldlr, Cd44

## MP:0005548 retinal pigment epithelium atrophy
Genes: Efemp1, Apoe, Prkcq, Mertk, Bmp7

## MP:0005556 abnormal renal filtration rate
Genes: Slc23a1, Slc5a2, Crim1, Agt, Kcnk5

## MP:0005563 abnormal hemoglobin content
Genes: G6pdx, Bcl11a, Cyp1a1, Ahsp, Senp1

## MP:0005572 abnormal pulmonary respiratory rate
Genes: Glra1, Kcnn3, Tacr1, Grin1

## MP:0005575 increased pulmonary ventilation
Genes: Ache, Phox2a, Chrnb2, Egln1, Epo, Nipal3, Drd2

## MP:0005579 absent outer ear
Genes: Edn1, Tbx1, Eya1, Pax8, Foxi3, Irf6, Frem2, Tfap2a

## MP:0005581 abnormal renin activity
Genes: Vdr, Ptger2, Crim1

## MP:0005585 increased tidal volume
Genes: Ache, Phox2a, Chrnb2, Egln1, Nipal3, Hif1an, Drd2, Adamts7

## MP:0005586 decreased tidal volume
Genes: Kl, Ache, Zscan10, Eya3, Cisd2, Pitx3

## MP:0005604 hyperekplexia
Genes: Glra1, Glrb, Ndufs4, Esrrg

## MP:0005610 increased circulating antidiuretic hormone level
Genes: Bbs10, Agt, Vav2, Vav3

## MP:0005638 hemochromatosis
Genes: Tfr2, Hfe, Slc40a1, Hjv, B2m, Cp

## MP:0005644 agonadal
Genes: Emx2, Wt1, Lhx1, Cbx2, Osr1, Lhx9

## MP:0005645 abnormal hypothalamus physiology
Genes: Prokr2, C1qtnf9, Ucp2, Avp, Otp, Pyy

## MP:0005646 abnormal pituitary gland physiology
Genes: Wwox, Nog, Thrb, Drd2, Esr1, Gnrh1, Ddo

## MP:0005654 porphyria
Genes: Ireb2, Hmbs, Kcna1, Uros

## MP:0005655 increased aggression
Genes: Tph2, Ptchd1, Nr2e1, Cacna2d3, Clu

## MP:0005661 decreased circulating adrenaline level
Genes: Rims2, Mc2r, Egln3, Arrdc3, Crh, Npas2, Bmal1

## MP:0005662 increased circulating adrenaline level
Genes: Fto, Chga, Acvrl1, Slc6a2, Vav2, Vav3

## MP:0005664 decreased circulating noradrenaline level
Genes: Egln3, Spr, Ffar3, Nr3c1, Npas2, Bmal1

## MP:0005665 increased circulating noradrenaline level
Genes: Kl, Acvrl1, Braf, Slc6a2, Vav2, Pdc, Vav3

## MP:0005667 abnormal circulating leptin level
Genes: Klb, Agtr2, Tlr4

## MP:0005673 decreased susceptibility to graft versus host disease
Genes: Inpp5d, Lrba, Tnfsf8, Mertk

